Phenotype: Ectrodactyly
Organism: Homo sapiens
Source: Human Phenotype Ontology gene annotations
A condition in which middle parts of the hands and/or feet (digits and meta-carpals and -tarsals) are missing giving a cleft appearance. The severity is very variable ranging from slightly hypoplastic 3rd toe/fingers over absent 2nd or 3rd toes/fingers as far as oligo- or monodactyl hands and/or feet.
Identifier: HP:0100257
Synonyms: Cleft hand; Lobster claw hand
Parent terms: is a Abnormal limb bone morphology
Child terms with annotated genes: Split hand (65); Split foot (14)

Genes with this phenotype in their diseases (15):
- PORCN (porcupine O-acyltransferase): Focal dermal hypoplasia (ORPHA:2092, frequent)
- IGF2 (insulin like growth factor 2): Silver-Russell syndrome due to a point mutation (ORPHA:397590, occasional)
- WLS (Wnt ligand secretion mediator): Zaki syndrome (OMIM:619648, 1/10)
- WNT7A (Wnt family member 7A): Phocomelia, Schinzel type (ORPHA:2879, very frequent)
- CDH3 (cadherin 3): EEM syndrome (ORPHA:1897, very frequent)
- BHLHA9 (basic helix-loop-helix family member a9): Tibial aplasia-ectrodactyly syndrome (ORPHA:3329, frequent); Gollop-Wolfgang complex (ORPHA:1986, very frequent)
- HMGA2 (high mobility group AT-hook 2): Silver-Russell syndrome due to a point mutation (ORPHA:397590, occasional)
- CDKN1C (cyclin dependent kinase inhibitor 1C): Silver-Russell syndrome due to a point mutation (ORPHA:397590, occasional)
- MBTPS2 (membrane bound transcription factor peptidase, site 2): Ichthyosis follicularis-alopecia-photophobia syndrome (ORPHA:2273, occasional); IFAP syndrome 1, with or without BRESHECK syndrome (OMIM:308205, 4/13)
- UBA2 (ubiquitin like modifier activating enzyme 2): ACCES syndrome (OMIM:619959, 1/1)
- TP63 (tumor protein p63): split hand-foot malformation 4 (OMIM:605289); ectrodactyly, ectodermal dysplasia, and cleft lip-palate syndrome 3 (OMIM:604292); EEC syndrome (ORPHA:1896, very frequent)
- PLAG1 (PLAG1 zinc finger): Silver-Russell syndrome due to a point mutation (ORPHA:397590, occasional)
- DLX5 (distal-less homeobox 5): split hand-foot malformation 1 (OMIM:183600)
- FLVCR1 (FLVCR choline and heme transporter 1): neurodevelopmental disorder with microcephaly, absent speech, and hypotonia (OMIM:621060, 1/1)
- FGFR1 (fibroblast growth factor receptor 1): hypogonadotropic hypogonadism 2 with or without anosmia (OMIM:147950, occasional); Hartsfield-Bixler-Demyer syndrome (OMIM:615465, 6/7)

Genes in whose patients this phenotype was looked for and not seen (1):
- TP63 : orofacial cleft 8 (OMIM:618149, 0/1)

Further genes annotated to more specific terms (59):
AHSG, ARHGAP31, ARSB, BSCL2, BTRC, CPLX1, CTBP1, CTDP1, CTSD, DHCR7, DLG5, DLL4, DLX6, DOCK6, EGR2, EOGT, EPS15L1, FBXW4, FGFR2, FGFR3, FGFRL1, GDAP1, GLI3, GNPTAB, HINT1,
HNRNPA1, HSD17B4, IDS, IRF6, ITGB6, JPH1, LEF1, LETM1, LSS, MAP3K20, MCM3AP, MED12, MMP2, MORC2, MPZ, NDRG1, NEFL, NELFA, NOTCH1, NSD2, NXN, PIGG, PMP22, PRX, RBPJ,
ROR2, SBF2, SEM1, SLC52A2, SVBP, TBX5, TCTN3, WHCR, WNT10B
